Hereditary Pigmentary Disorders
Homo sapiens, PanelApp Australia gene panels (green: diagnostic grade; amber: borderline; red: low evidence)

This panel contains genes associated with hereditary pigmentary skin disorders, including the following: Carney complex Dermatopathia pigmentosa reticularis (including Naegeli-Franceschetti-Jadassohn syndrome) Dowling-Degos disease Dyschromatosis universalis hereditaria Dyschromatosis symmetrica hereditaria Dyskeratosis congenita Familial progressive hyper- and hyperpigmentation Incontinentia pigmenti Piebaldism Primary localised cutaneous amyloidosis Reticulate acropigmentation of Kitamura Waardenburg syndrome Xeroderma pigmentosum

Parent terms: is a Dermatological disorders

Genes on the panel (42):
- ABCB6 (ATP binding cassette subfamily B member 6 (LAN blood group)): green, (monoallelic; dyschromatosis universalis hereditaria 3 MONDO:0014169) PMID:23519333 PMID:24224009
- ACD (ACD shelterin complex subunit and telomerase recruitment factor): green, (both monoallelic and biallelic (but biallelic mutations cause a more severe disease form); ACD-related short telomere syndrome MONDO:0100569) PMID:27807141 PMID:31515401
- ADAM10 (ADAM metallopeptidase domain 10): green, (monoallelic; reticulate acropigmentation of Kitamura MONDO:0014234) PMID:23666529 PMID:30488468
- ADAR (adenosine deaminase RNA specific): green, (monoallelic; ADAR-related type 1 interferonopathy MONDO:0700261) PMID:28561207 PMID:25982145
- DDB2 (damage specific DNA binding protein 2): green, (biallelic; xeroderma pigmentosum group E MONDO:0010213) PMID:33276309 PMID:32530099
- DKC1 (dyskerin pseudouridine synthase 1): green, (x-linked; dyskeratosis congenita, X-linked MONDO:0010584) PMID:31269755 PMID:26951492
- EDN3 (endothelin 3): green, (biallelic; Waardenburg syndrome type 4B MONDO:0013201) PMID:8630502 PMID:11303518
- EDNRB (endothelin receptor type B): green, (both monoallelic and biallelic (but biallelic mutations cause a more severe disease form); Waardenburg syndrome type 4A MONDO:0010192) PMID:28502583 PMID:25852447
- ERCC1 (ERCC excision repair 1, endonuclease non-catalytic subunit): green, (biallelic; cerebrooculofacioskeletal syndrome 4 MONDO:0012554; Xeroderma pigmentosum) PMID:17273966 PMID:23623389
- ERCC2 (ERCC excision repair 2, TFIIH core complex helicase subunit): green, (biallelic; xeroderma pigmentosum group D MONDO:0010212) PMID:7849702 PMID:9758621
- ERCC3 (ERCC excision repair 3, TFIIH core complex helicase subunit): green, (biallelic; xeroderma pigmentosum group B MONDO:0012531) PMID:2167179 PMID:10447254
- ERCC4 (ERCC excision repair 4, endonuclease catalytic subunit): green, (biallelic; xeroderma pigmentosum group F MONDO:0010215) PMID:23623386 PMID:8797827
- ERCC5 (ERCC excision repair 5, endonuclease): green, (biallelic; xeroderma pigmentosum group G MONDO:0010216) PMID:30838033 PMID:24700531
- GPNMB (glycoprotein nmb): green, (biallelic; amyloidosis, primary localized cutaneous, 3 MONDO:0054765) PMID:29336782
- IKBKG (inhibitor of nuclear factor kappa B kinase regulatory subunit gamma): green, (x-linked; Incontinentia pigmenti MONDO:0010631) PMID:31874111 PMID:35289316
- KIT (KIT proto-oncogene, receptor tyrosine kinase): green, (monoallelic; piebaldism MONDO:0008244) PMID:1717985 PMID:1384325
- KITLG (KIT ligand): green, (both monoallelic and biallelic; hyperpigmentation with or without hypopigmentation, familial progressive	MONDO:0007771) PMID:19375057 PMID:21368769
- KRT14 (keratin 14): green, (monoallelic; dermatopathia pigmentosa reticularis MONDO:0007445) PMID:16960809 PMID:18049449
- KRT5 (keratin 5): green, (monoallelic; Dowling-Degos disease MONDO:0008371) PMID:16465624
- MITF (melanocyte inducing transcription factor): green, (monoallelic; Waardenburg syndrome type 2A MONDO:0008671) PMID:7874167 PMID:23512835
- NHP2 (NHP2 ribonucleoprotein): green, (biallelic; dyskeratosis congenita, autosomal recessive 2 MONDO:0013519) PMID:18523010 PMID:31985013
- NOP10 (NOP10 ribonucleoprotein): amber, (biallelic; dyskeratosis congenita, autosomal recessive 1 MONDO:0009136) PMID:17507419 PMID:32554502
- OSMR (oncostatin M receptor): green, (monoallelic; primary cutaneous amyloidosis MONDO:0015301) PMID:19375894 PMID:19528426
- PARN (poly(A)-specific ribonuclease): green, (both monoallelic and biallelic (but biallelic mutations cause a more severe disease form); Pulmonary fibrosis and/or bone marrow failure, Telomere-related, 4 MONDO:0014612) PMID:30525901 PMID:25893599
- PAX3 (paired box 3): green, (monoallelic; Waardenburg syndrome MONDO:0018094) PMID:27759048 PMID:7897628
- POFUT1 (protein O-fucosyltransferase 1): green, (monoallelic; Dowling-Degos disease	MONDO:0008371) PMID:23684010 PMID:29452367
- POGLUT1 (protein O-glucosyltransferase 1): green, (monoallelic; Dowling-Degos disease MONDO:0008371) PMID:24387993
- POLH (DNA polymerase eta): green, (biallelic; Xeroderma pigmentosum variant type MONDO:0010214) PMID:10385124 PMID:10398605
- PRKAR1A (protein kinase cAMP-dependent type I regulatory subunit alpha): green, (monoallelic; Carney complex, type 1	MONDO:0008057) PMID:10973256 PMID:11115848
- PSENEN (presenilin enhancer, gamma-secretase subunit): green, (monoallelic; Dowling-Degos disease MONDO:0008371) PMID:20929727 PMID:21412258
- RPA1 (replication protein A1): green, (monoallelic; pulmonary fibrosis and/or bone marrow failure, telomere-related, 6 MONDO:0030690) PMID:34767620
- RTEL1 (regulator of telomere elongation helicase 1): green, (both monoallelic and biallelic (but biallelic mutations cause a more severe disease form); dyskeratosis congenita MONDO:0015780) PMID:20301779 PMID:23329068
- SASH1 (SAM and SH3 domain containing 1): green, (monoallelic; dyschromatosis universalis hereditaria 1 MONDO:0024524) PMID:23333244 PMID:27885802
- SNAI2 (snail family transcriptional repressor 2): amber, (both monoallelic and biallelic; piebaldism MONDO:0008244; Waardenburg syndrome type 2D MONDO:0012144) PMID:12444107 PMID:30936914
- SOX10 (SRY-box transcription factor 10): green, (monoallelic; Waardenburg syndrome type 4C MONDO:0013202) PMID:9462749 PMID:18348274
- STK11 (serine/threonine kinase 11): green, (monoallelic; Peutz-Jeghers syndrome MONDO:0008280) PMID:15121768 PMID:739570
- TERC (telomerase RNA component): green, (monoallelic; Dyskeratosis congenita, autosomal dominant 1 MONDO:0007485) PMID:11574891
- TERT (telomerase reverse transcriptase): green, (both monoallelic and biallelic (but biallelic mutations cause a more severe disease form); Dyskeratosis congenita MONDO:0015780) PMID:16247010 PMID:15814878
- TINF2 (TERF1 interacting nuclear factor 2): green, (monoallelic; Dyskeratosis congenita, autosomal dominant 3 MONDO:0013522) PMID:18252230 PMID:21477109
- WRAP53 (WD repeat containing antisense to TP53): green, (biallelic; Dyskeratosis congenita MONDO:0015780) PMID:21205863 PMID:32303682
- XPA (XPA, DNA damage recognition and repair factor): green, (biallelic; xeroderma pigmentosum group A MONDO:0010210) PMID:2234061 PMID:1372102
- XPC (XPC complex subunit, DNA damage recognition and repair factor): green, (biallelic; xeroderma pigmentosum group C MONDO:0010211) PMID:10447254
